Organism: Homo sapiens
Source: Human Phenotype Ontology gene annotations

Genes with this phenotype in their diseases (2):
- ALX1 (ALX homeobox 1): Frontonasal dysplasia-severe microphthalmia-severe facial clefting syndrome (ORPHA:306542, frequent)
- SIX2 (SIX homeobox 2): SIX2-related frontonasal dysplasia (ORPHA:488437, very frequent)

Further genes annotated to more specific terms (11):
DNAI1, SFRP4, CTSK, COL11A1, FLNA, AGA, TRIM37, ATRX, RUNX2, ALX3, NOTCH2

Phenotype: Aplasia/Hypoplasia of the frontal sinuses
Absence or underdevelopment of frontal sinus.
Identifier: HP:0009119
Synonyms: Abnormally small frontal sinus
Parent terms: is a Abnormality of frontal sinus; is a Aplasia/Hypoplasia involving the sinuses
Child terms with annotated genes: Absent frontal sinuses (8); Hypoplastic frontal sinuses (7)
